Relations of Homo sapiens XRCC6 in curated interaction databases, through Pathway Commons (part 2 of 2)

XRCC6 interacts with NCOA6 (BioGRID/HPRD) [PMID 10823961, 12519782, 30585729, 35831314]; NCOR1 (BioGRID) [PMID 30585729]; NDN (IntAct/BioGRID) [PMID 32529326]; NDRG1 (IntAct/BioGRID) [PMID 17220478]; NEIL3 (BioGRID) [PMID 31980815]; NEK4 (IntAct/BioGRID) [PMID 25798074]; NELFE (BioGRID) [PMID 30585729]; NF2 (BioGRID) [PMID 26549023]; NFATC1 (BioGRID) [PMID 27637333]; NFATC2 (BioGRID) [PMID 27637333]; NFX1 (BioGRID) [PMID 31059266]; NFYA (BioGRID) [PMID 35831314]; NFYB (BioGRID) [PMID 35831314]; NFYC (BioGRID) [PMID 35831314]; NGB (BioGRID) [PMID 31405213]; NHEJ1 (BioGRID) [PMID 30017584]; NIFK (BioGRID) [PMID 30585729]; NIT1 (IntAct/BioGRID/HPRD) [PMID 16169070]; NKX2-1 (BioGRID) [PMID 28192407]; NMI (BioGRID) [PMID 35831314]; NOL11 (BioGRID) [PMID 30585729]; NOL8 (BioGRID) [PMID 30585729]; NONO (BioGRID) [PMID 30585729, 35831314]; NOP2 (BioGRID) [PMID 30585729]; NOP53 (BioGRID) [PMID 27829214].
XRCC6 interacts with NOTCH1 (IntAct/BioGRID/HPRD) [PMID 16169070]; NPM1 (DIP/BioGRID) [PMID 20080577, 35831314]; NR1H4 (IntAct/BioGRID) [PMID 19833092]; NR2C2 (BioGRID) [PMID 30463901, 30585729]; NR5A1 (IntAct) [PMID 24635384]; NSFL1C (BioGRID) [PMID 30585729]; NTRK1 (BioGRID) [PMID 25921289]; NUDCD2 (BioGRID) [PMID 32665550]; NUDT21 (BioGRID) [PMID 30585729]; NUDT5 (BioGRID) [PMID 30585729]; NUMA1 (BioGRID) [PMID 30585729]; NUP153 (BioGRID) [PMID 30585729]; NUP50 (BioGRID) [PMID 30585729, 34079125]; NUPR1 (BioGRID) [PMID 32780723]; NVL (BioGRID) [PMID 30585729]; NXF1 (BioGRID) [PMID 22658674]; OBSL1 (BioGRID) [PMID 24711643]; OGT (BioGRID) [PMID 32994395]; OPTN (BioGRID) [PMID 33545068]; ORC1 (BioGRID) [PMID 31160578]; ORC2 (BioGRID) [PMID 15910003, 30585729, 31160578, 35831314]; ORC3 (BioGRID) [PMID 15910003]; ORC4 (BioGRID) [PMID 15910003, 35831314]; ORC6 (BioGRID) [PMID 15910003]; PAEP (IntAct/BioGRID/HPRD) [PMID 16169070].
XRCC6 interacts with PAFAH1B3 (IntAct/BioGRID/HPRD) [PMID 16169070]; PAK4 (IntAct) [PMID 29100370]; PAPOLA (BioGRID) [PMID 30585729]; PARP1 (IntAct/DIP/BioGRID/HPRD) [PMID 10400681, 12519782, 14734561, 15640154, 16490787, 16794079 and 15 more]; PARP2 (IntAct/DIP/BioGRID) [PMID 19666485, 28514442, 33961781]; PARS2 (BioGRID) [PMID 31536960]; PAXIP1 (BioGRID) [PMID 22990118]; PAXX (IntAct/DIP/BioGRID) [PMID 25574025, 26496610, 30017584, 30585729, 35831314]; PCBP1 (BioGRID) [PMID 30585729]; PCF11 (BioGRID) [PMID 30585729]; PCNA (BioGRID) [PMID 11239001, 12171929, 24695737, 35831314]; PCNP (BioGRID) [PMID 30585729]; PDAP1 (BioGRID) [PMID 30585729]; PDHX (BioGRID) [PMID 31536960]; PDIA3 (BioGRID) [PMID 26344197]; PDK1 (IntAct/BioGRID) [PMID 21900206]; PDLIM1 (BioGRID) [PMID 30585729]; PDPK1 (IntAct/BioGRID) [PMID 21900206]; PDX1 (BioGRID) [PMID 16166097]; PDZD8 (BioGRID) [PMID 35271311]; PECAM1 (IntAct/BioGRID/HPRD) [PMID 16169070]; PFDN6 (HPRD) [PMID 12145309]; PGAM1 (IntAct/BioGRID/HPRD) [PMID 16169070]; PGR (IntAct/BioGRID/HPRD) [PMID 10750018, 33846359]; PHAX (BioGRID) [PMID 30585729].
XRCC6 interacts with PHB1 (BioGRID) [PMID 27025967]; PHB2 (BioGRID) [PMID 30585729]; PHF1 (BioGRID) [PMID 18385154]; PHF14 (HPRD) [PMID 17158748]; PHF3 (BioGRID) [PMID 30585729]; PHGDH (IntAct) [PMID 28877994]; PHRF1 (BioGRID) [PMID 25855964]; PIAS2 (BioGRID) [PMID 30585729]; PIAS4 (IntAct) [PMID 19779455]; PIH1D1 (BioGRID) [PMID 28515276]; PIN1 (BioGRID) [PMID 16055720]; PINK1 (BioGRID) [PMID 31300519]; PIP (BioGRID) [PMID 30585729]; PLEKHA4 (BioGRID) [PMID 31091453]; PLEKHA7 (IntAct) [PMID 28877994]; PLGRKT (IntAct/BioGRID/HPRD) [PMID 16169070]; PLOD2 (BioGRID) [PMID 22863883]; PNKP (BioGRID) [PMID 15385968]; PNRC2 (IntAct/BioGRID) [PMID 21900206]; POC5 (IntAct) [PMID 35709258]; POLDIP3 (BioGRID) [PMID 30585729]; POLR1G (BioGRID) [PMID 34079125]; POLR2A (BIND/HPRD) [PMID 15640154, 15899964, 16009131]; POLR2H (BioGRID) [PMID 35831314]; POR (IntAct/HPRD) [PMID 16169070].
XRCC6 interacts with POT1 (IntAct/BioGRID) [PMID 26496610]; POU2AF1 (HPRD) [PMID 12672812]; POU2F1 (BioGRID/HPRD) [PMID 11279128, 12672812, 17213819, 27465491]; POU2F2 (BioGRID/HPRD) [PMID 11279128]; PPA1 (HPRD) [PMID 19303849]; PPARG (BioGRID) [PMID 18809223]; PPID (IntAct/BioGRID) [PMID 21146485]; PPIL2 (BioGRID) [PMID 30585729]; PPIL4 (BioGRID) [PMID 30585729]; PPM1G (IntAct/BioGRID) [PMID 28330616, 30585729, 35271311]; PPP1CC (BioGRID) [PMID 30585729]; PPP1R10 (BioGRID) [PMID 30585729]; PPP4R3A (BioGRID) [PMID 30585729]; PPP6C (BioGRID) [PMID 27684187]; PRC1 (BioGRID) [PMID 31586073]; PRIM1 (BioGRID) [PMID 35831314]; PRKACB (BioGRID) [PMID 34244791]; PRKAR1A (IntAct) [PMID 20195357]; PRKDC (IntAct/DIP/BioGRID/HPRD) [PMID 8422676, 10064605, 10750018, 11279128, 12519782, 15520013 and 21 more]; PRKN (BioGRID) [PMID 24244333, 32929329, 35256949, 35509820]; PRMT5 (HPRD) [PMID 17158748]; PRNP (IntAct/BioGRID) [PMID 29791485]; PRPF19 (BioGRID) [PMID 30585729]; PRPF3 (BioGRID) [PMID 30585729]; PRPF40A (BioGRID) [PMID 16055720].
XRCC6 interacts with PRPF8 (BioGRID) [PMID 28515276]; PSIP1 (BioGRID) [PMID 30585729]; PSMA3 (BioGRID) [PMID 22079093]; PSMC6 (BioGRID) [PMID 35271311]; PSMD12 (BioGRID) [PMID 35271311]; PSMD3 (BioGRID) [PMID 35271311]; PSMD4 (BioGRID) [PMID 30585729, 35271311]; PSMD6 (BioGRID) [PMID 35271311]; PSME3 (BioGRID) [PMID 30585729]; PSPC1 (BioGRID) [PMID 30585729, 35831314]; PTBP3 (IntAct) [PMID 22575643]; PTEN (BioGRID) [PMID 31685992]; PTTG1 (BioGRID/HPRD) [PMID 11238996]; PXN (BIND) [PMID 15163412]; PYHIN1 (IntAct/BioGRID) [PMID 25665578]; QRSL1 (IntAct/BioGRID) [PMID 21900206]; RAD50 (BioGRID) [PMID 35831314]; RAF1 (BioGRID) [PMID 36244648]; RALY (BioGRID) [PMID 30585729]; RAN (HPRD) [PMID 17158748]; RANBP3 (BioGRID) [PMID 22863883, 30585729]; RAP1A (BioGRID) [PMID 30585729]; RAP1B (BioGRID) [PMID 30585729]; RARA (IntAct/BioGRID) [PMID 25303530, 35831314]; RARS1 (BioGRID) [PMID 31536960].
XRCC6 interacts with RASA1 (IntAct/BioGRID) [PMID 21900206]; RBBP4 (IntAct/DIP/BioGRID/HPRD) [PMID 16169070, 20080577]; RBBP6 (BioGRID) [PMID 30585729]; RBBP7 (DIP) [PMID 20080577]; RBBP8 (BioGRID) [PMID 31636387]; RBL2 (BIND) [PMID 15525513]; RBM10 (BioGRID) [PMID 30585729]; RBM14 (BioGRID) [PMID 35831314]; RBM26 (BioGRID) [PMID 30585729]; RBM27 (BioGRID) [PMID 30585729]; RBM33 (BioGRID) [PMID 30585729]; RBM39 (BioGRID) [PMID 16051665, 28302793]; RBM45 (IntAct/BioGRID) [PMID 26979993]; RBPJ (BioGRID) [PMID 36129980]; RC3H1 (BioGRID) [PMID 26170170, 30209976]; RC3H2 (BioGRID) [PMID 30209976]; RCC1 (HPRD) [PMID 17158748]; RCHY1 (BioGRID) [PMID 34091597]; RECQL (IntAct/DIP) [PMID 23396353]; RECQL4 (BioGRID) [PMID 29229926]; RELA (BIND/BioGRID) [PMID 14527995, 35831314]; REXO4 (BioGRID) [PMID 30585729]; RFC1 (BioGRID) [PMID 26344197, 30585729]; RGS2 (IntAct/BioGRID) [PMID 21900206]; RICTOR (BioGRID) [PMID 35973513].
XRCC6 interacts with RIF1 (BioGRID) [PMID 30585729]; RINT1 (IntAct/BioGRID) [PMID 30021884]; RNF11 (IntAct) [PMID 32814053]; RNF113A (BioGRID) [PMID 35819319]; RNF123 (BioGRID) [PMID 29676528]; RNF126 (BioGRID) [PMID 27895153]; RNF146 (BioGRID) [PMID 21825151]; RNF31 (BioGRID) [PMID 27545878]; RPA1 (IntAct/BioGRID) [PMID 24332808, 24981860, 30585729, 35831314]; RPA2 (DIP/BioGRID) [PMID 10064605, 24332808, 24981860, 26344197, 35831314]; RPA3 (IntAct/DIP/BioGRID) [PMID 19666485, 24332808, 24981860]; RPL31 (BioGRID) [PMID 34079125]; RPLP1 (IntAct/BioGRID/HPRD) [PMID 16169070]; RPN1 (IntAct) [PMID 28877994]; RPRD1B (IntAct) [PMID 28877994]; RPRD2 (BioGRID) [PMID 30585729]; RPS10 (IntAct/BioGRID) [PMID 21900206]; RPS6 (BioGRID) [PMID 34079125]; RPS6KA4 (IntAct/BioGRID) [PMID 30021884]; RPSA (IntAct/BioGRID) [PMID 22863883, 28877994]; RPTOR (BioGRID) [PMID 25940091]; RRAS2 (IntAct/BioGRID/HPRD) [PMID 16169070]; RRBP1 (IntAct) [PMID 28877994]; RRP15 (BioGRID) [PMID 30585729]; RRP1B (BioGRID) [PMID 30585729].
XRCC6 interacts with RSBN1L (BioGRID) [PMID 30585729]; RSPRY1 (IntAct) [PMID 28877994]; RTF1 (BioGRID) [PMID 30585729]; RUFY1 (BioGRID) [PMID 36282215]; RUNX1 (BioGRID) [PMID 28533407]; RUNX2 (BioGRID/HPRD) [PMID 12145306, 12145308]; RUVBL1 (IntAct/DIP/BioGRID) [PMID 20080577, 24463511, 30585729]; RUVBL2 (IntAct/DIP) [PMID 20080577, 24463511]; RXRA (BioGRID) [PMID 27684187]; RYK (IntAct/BioGRID) [PMID 35384245]; SAFB (IntAct) [PMID 28877994]; SAFB2 (BioGRID) [PMID 30585729]; SAMHD1 (BioGRID) [PMID 22863883]; SAP30BP (BioGRID) [PMID 30585729]; SARNP (BioGRID) [PMID 30585729]; SART1 (BioGRID) [PMID 30585729]; SART3 (BioGRID) [PMID 30585729]; SCAF11 (BioGRID) [PMID 30585729]; SCARB2 (IntAct/BioGRID) [PMID 30833792]; SCARNA22 (BioGRID) [PMID 22751105]; SCML2 (BioGRID) [PMID 30585729]; SDC4 (IntAct) [PMID 28877994]; SDHA (BioGRID) [PMID 22939629]; SDHC (IntAct/BioGRID) [PMID 21900206]; SEC13 (IntAct) [PMID 28877994].
XRCC6 interacts with SEC23A (IntAct) [PMID 28877994]; SEC23B (IntAct) [PMID 28877994]; SEC24C (IntAct) [PMID 28877994]; SEH1L (IntAct) [PMID 28877994]; SELENOF (IntAct/BioGRID) [PMID 21900206]; SEMA7A (IntAct) [PMID 28877994]; SEPHS1 (IntAct) [PMID 28877994]; SEPTIN2 (IntAct/BioGRID) [PMID 28877994, 30585729]; SEPTIN7 (IntAct/BioGRID) [PMID 28877994, 30585729]; SERPINA2 (BioGRID) [PMID 21988832]; SERPINB9 (IntAct/BioGRID/HPRD) [PMID 16169070]; SERPINH1 (IntAct) [PMID 28877994]; SET (IntAct/BioGRID) [PMID 22863883, 27626385, 28877994, 30585729]; SETD1A (IntAct) [PMID 28877994]; SF1 (IntAct/BioGRID) [PMID 28877994, 30585729]; SF3A1 (BioGRID) [PMID 30585729]; SF3B1 (BioGRID) [PMID 30585729]; SF3B2 (BioGRID) [PMID 30585729]; SFPQ (IntAct/BioGRID) [PMID 28877994, 30585729, 35831314]; SGF29 (IntAct) [PMID 28877994]; SGO1 (HPRD) [PMID 16541024]; SGTA (IntAct) [PMID 28877994]; SH3GL1 (IntAct) [PMID 28877994]; SH3KBP1 (IntAct) [PMID 28877994]; SHKBP1 (IntAct) [PMID 28877994].
XRCC6 interacts with SHLD2 (IntAct) [PMID 29789392]; SHMT2 (BioGRID) [PMID 22658674]; SIPA1L3 (IntAct) [PMID 28877994]; SIRT1 (BIND/IntAct) [PMID 15205477, 17334224]; SIRT3 (BioGRID) [PMID 18710944]; SIRT6 (BioGRID) [PMID 20157594]; SIRT7 (BioGRID) [PMID 22586326, 28655758]; SKIL (BIND/IntAct/BioGRID/HPRD) [PMID 15231748]; SKP2 (BioGRID) [PMID 33132134]; SLBP (IntAct) [PMID 28877994]; SLC25A1 (BioGRID) [PMID 27684187]; SLIRP (BioGRID) [PMID 31536960]; SLU7 (BioGRID) [PMID 30585729]; SLX4IP (BioGRID) [PMID 34187905]; SMAD2 (BioGRID) [PMID 35831314]; SMAD3 (BIND/IntAct/BioGRID/HPRD) [PMID 15231748, 35831314]; SMAD4 (BioGRID) [PMID 35831314]; SMAD7 (BIND/IntAct/BioGRID/HPRD) [PMID 15231748]; SMARCA4 (BioGRID) [PMID 30585729]; SMARCA5 (BioGRID) [PMID 30585729]; SMARCAD1 (BioGRID) [PMID 21549307]; SMCHD1 (BioGRID) [PMID 30585729]; SMN1 (IntAct) [PMID 28877994]; SMN2 (IntAct) [PMID 28877994]; SMPD3 (IntAct) [PMID 16169070].
XRCC6 interacts with SMTN (IntAct) [PMID 28877994]; SMURF1 (BioGRID) [PMID 23184937]; SNAI1 (BioGRID) [PMID 29331416]; SNCA (BioGRID) [PMID 36634849]; SNF8 (BioGRID) [PMID 35831314]; SNRNP200 (BioGRID) [PMID 30585729]; SNRNP35 (HPRD) [PMID 16169070]; SNRNP70 (IntAct) [PMID 28877994]; SNRPA1 (BioGRID) [PMID 30585729]; SNRPN (BioGRID) [PMID 30585729]; SNTA1 (IntAct/BioGRID/HPRD) [PMID 16169070]; SNU13 (IntAct/BioGRID/HPRD) [PMID 16169070]; SNW1 (IntAct/BioGRID) [PMID 20467437, 28877994, 30585729]; SNX9 (IntAct) [PMID 28877994]; SOD1 (IntAct/BioGRID) [PMID 29128334]; SORBS1 (IntAct) [PMID 28877994]; SORBS2 (IntAct) [PMID 28877994]; SOX2 (BioGRID) [PMID 21280222]; SP1 (BIND) [PMID 14980218]; SPARC (IntAct/BioGRID) [PMID 21900206]; SPDL1 (BioGRID) [PMID 30258100]; SPEN (BioGRID) [PMID 30585729]; SPI1 (IntAct) [PMID 21575865]; SPINT1 (IntAct) [PMID 28877994]; SPTA1 (BioGRID) [PMID 16889989].
XRCC6 interacts with SPTAN1 (IntAct) [PMID 28877994]; SPTBN1 (IntAct) [PMID 28877994]; SQSTM1 (IntAct) [PMID 28877994]; SRC (IntAct) [PMID 28877994]; SRCAP (IntAct) [PMID 24463511]; SRFBP1 (BioGRID) [PMID 30585729]; SRRM2 (IntAct/BioGRID) [PMID 16159877, 28877994]; SRRT (IntAct) [PMID 28877994]; SRSF3 (BioGRID) [PMID 30585729]; SRSF7 (BioGRID) [PMID 30585729]; SSB (BioGRID) [PMID 30585729]; SSBP1 (BioGRID) [PMID 24981860, 32877691]; SSR1 (IntAct) [PMID 28877994]; SSRP1 (IntAct/BioGRID) [PMID 24463511, 28514442, 30585729, 35271311]; ST13 (BioGRID) [PMID 22863883, 30585729]; STEEP1 (BioGRID) [PMID 30585729]; STIP1 (BioGRID) [PMID 33239621]; STK4 (IntAct) [PMID 23386615]; STMN1 (BioGRID) [PMID 30585729]; STMN2 (BioGRID) [PMID 30585729]; STOML2 (IntAct) [PMID 28877994]; STON2 (IntAct) [PMID 28877994]; STRBP (BioGRID) [PMID 30585729]; SUB1 (BioGRID) [PMID 30585729, 35831314]; SUGP1 (BioGRID) [PMID 30585729].
XRCC6 interacts with SUGP2 (BioGRID) [PMID 30585729]; SUMO2 (BioGRID) [PMID 19394292]; SUPT16H (IntAct/BioGRID) [PMID 24463511, 28514442, 30585729, 33961781]; SUPT5H (BioGRID) [PMID 22863883, 30585729]; SURF6 (BioGRID) [PMID 30585729]; SWAP70 (BioGRID) [PMID 22863883]; TAC1 (IntAct/BioGRID) [PMID 21900206]; TADA3 (BIND/IntAct/BioGRID) [PMID 15383276]; TAF1 (BIND/BioGRID) [PMID 12808131, 15899964, 30585729]; TAF15 (BioGRID) [PMID 30585729]; TAF1L (BioGRID) [PMID 30585729]; TAL1 (BioGRID) [PMID 16407974]; TARDBP (BioGRID) [PMID 20020773, 30585729]; TBCD (IntAct/BioGRID/HPRD) [PMID 16169070]; TBX20 (BioGRID) [PMID 35348274]; TBX3 (BioGRID) [PMID 27684187]; TCERG1 (BioGRID) [PMID 30585729]; TCF20 (BioGRID) [PMID 30585729]; TCF4 (HPRD) [PMID 17283121]; TCF7L2 (IntAct/BioGRID) [PMID 17283121, 27684187, 30833792]; TERF2 (IntAct/BioGRID/HPRD) [PMID 10984620, 11112778, 21044950, 26496610]; TERF2IP (IntAct/BioGRID) [PMID 15100233, 15383534, 21044950, 26496610, 34079125, 35831314]; TERT (BioGRID/HPRD) [PMID 12377759]; TEX10 (BioGRID) [PMID 30585729]; TFAP2A (BioGRID) [PMID 19906305].
XRCC6 interacts with TFAP2C (IntAct) [PMID 24835590]; TFCP2 (BioGRID) [PMID 31501420]; TFIP11 (BioGRID) [PMID 30585729]; THOC2 (BioGRID) [PMID 30585729]; THRA (BioGRID) [PMID 17242407]; THRAP3 (BioGRID) [PMID 30585729]; THRB (BioGRID) [PMID 17242407]; TINF2 (IntAct/BioGRID) [PMID 26496610]; TIPARP (BioGRID) [PMID 35439318]; TIPRL (BioGRID) [PMID 30585729]; TKT (BioGRID) [PMID 26344197]; TLX1 (IntAct/BioGRID) [PMID 35140242]; TMOD3 (BioGRID) [PMID 26344197]; TMPO (BioGRID) [PMID 30585729]; TNIP2 (BioGRID) [PMID 27609421]; TNKS (IntAct/BioGRID) [PMID 30021884]; TNRC18 (IntAct/BioGRID) [PMID 26496610]; TONSL (IntAct/BioGRID) [PMID 21113133]; TOP1 (BioGRID/HPRD) [PMID 12519782, 15640154, 17158748, 28415827, 30585729, 35271311 and 1 more]; TOP2A (BioGRID) [PMID 30585729, 35271311]; TOP2B (BioGRID/HPRD) [PMID 19303849, 30585729]; TOP3B (BioGRID) [PMID 34709727]; TOX4 (BioGRID) [PMID 30585729]; TP53 (BIND/IntAct/BioGRID/HPRD) [PMID 11751391, 14980218, 15782130, 32807901]; TP53BP1 (IntAct/BioGRID) [PMID 22990118, 29656893, 35831314].
XRCC6 interacts with TPR (BioGRID) [PMID 30585729]; TPT1 (IntAct/DIP/BioGRID) [PMID 22451927, 27607350, 35831314]; TPX2 (BioGRID) [PMID 30585729]; TRIM24 (BioGRID) [PMID 35803934]; TRIM25 (BioGRID) [PMID 29117863]; TRIM28 (BioGRID) [PMID 30585729, 35031618]; TRIM31 (BioGRID) [PMID 34650049]; TRIM37 (BioGRID) [PMID 33194618]; TRIM67 (BioGRID) [PMID 36215168]; TRIP12 (BioGRID) [PMID 30585729]; TRIP4 (BioGRID) [PMID 27684187]; TRIR (BioGRID) [PMID 30585729]; TRMT1L (BioGRID) [PMID 30585729]; TRRAP (IntAct) [PMID 24463511]; U2AF2 (BioGRID) [PMID 26641092, 30585729]; UBC (BioGRID) [PMID 26774286]; UBE2M (BioGRID) [PMID 28581483]; UBE2O (BioGRID) [PMID 36273042]; UBE2S (BioGRID) [PMID 27593939]; UBE3A (BioGRID) [PMID 16051665]; UBQLN2 (BioGRID) [PMID 30442662]; UCHL3 (BioGRID) [PMID 30559450]; UFL1 (BioGRID) [PMID 32807901]; UHRF2 (BioGRID) [PMID 27129234, 34111398]; USF1 (IntAct/BioGRID/HPRD) [PMID 19303849].
XRCC6 interacts with USP10 (BioGRID) [PMID 32382008]; USP11 (BioGRID) [PMID 32703400, 33567341]; USP14 (BioGRID) [PMID 30425250, 30585729, 31740976]; USP50 (BioGRID) [PMID 29101126]; UTP14A (BioGRID) [PMID 30585729]; UTP3 (BioGRID) [PMID 30585729]; VAV1 (BioGRID/HPRD) [PMID 8524317]; VBP1 (IntAct/BioGRID) [PMID 21900206]; VCAM1 (IntAct/BioGRID) [PMID 19738201, 22623428]; VCP (BioGRID) [PMID 35562734]; VDAC1 (IntAct/BioGRID) [PMID 29128334]; VIRMA (BioGRID) [PMID 29507755]; VPS72 (IntAct) [PMID 24463511]; VRK1 (BioGRID) [PMID 28927264]; VRK3 (BioGRID) [PMID 28927264]; WAC (BioGRID) [PMID 30585729]; WAPL (IntAct/BioGRID) [PMID 30021884, 30585729]; WBP4 (IntAct/BioGRID) [PMID 16055720]; WDR36 (BioGRID) [PMID 30585729]; WDR43 (BioGRID) [PMID 30585729]; WDR5 (BioGRID) [PMID 33022573]; WDR70 (BioGRID) [PMID 30585729]; WDR76 (BioGRID) [PMID 25817432, 27248496, 31353912]; WDR77 (HPRD) [PMID 17158748]; WEE2-AS1 (BioGRID) [PMID 36123327].
XRCC6 interacts with WFS1 (IntAct) [PMID 32814053]; WIZ (BioGRID) [PMID 30585729]; WRN (BIND/IntAct/BioGRID/HPRD) [PMID 10783163, 10880505, 11328876, 12177300, 14734561, 26496610 and 3 more]; XAB2 (BioGRID) [PMID 30585729]; XPC (IntAct/BioGRID) [PMID 28514442, 33961781, 34591612]; XRCC1 (IntAct/BioGRID) [PMID 28514442, 30585729, 33961781]; XRCC4 (IntAct/DIP/BioGRID/HPRD) [PMID 10757784, 15520013, 17124166, 26496610, 26774286, 35831314]; XRCC5 (BIND/IntAct/DIP/BioGRID/HPRD) [PMID 7699019, 9488450, 9488451, 9813006, 10207052, 10219089 and 59 more]; YAF2 (BioGRID) [PMID 27684187]; YAP1 (BioGRID) [PMID 25796446, 27684187, 31501420]; YBX1 (IntAct) [PMID 25497084]; YLPM1 (BioGRID) [PMID 30585729]; YTHDC2 (BioGRID) [PMID 30585729]; YWHAZ (IntAct/BioGRID/HPRD) [PMID 16169070]; YY1 (BioGRID) [PMID 15367688, 30585729, 35831314]; ZBTB18 (IntAct) [PMID 35800763]; ZBTB33 (BioGRID) [PMID 30585729]; ZBTB38 (BioGRID) [PMID 29490077]; ZBTB7A (BioGRID) [PMID 26446488]; ZC3H11A (BioGRID) [PMID 30585729]; ZC3H18 (BioGRID) [PMID 29298432, 30585729]; ZC3H4 (BioGRID) [PMID 30585729]; ZEB1 (BioGRID) [PMID 34462429]; ZFHX3 (BioGRID) [PMID 30585729]; ZFR (BioGRID) [PMID 30585729].
XRCC6 interacts with ZMYND8 (BioGRID) [PMID 30585729]; ZNF263 (BioGRID) [PMID 32051553]; ZNF280C (BioGRID) [PMID 30585729]; ZNF281 (BioGRID) [PMID 30585729]; ZNF318 (BioGRID) [PMID 30585729]; ZNF330 (BioGRID) [PMID 34079125]; ZNF362 (BioGRID) [PMID 30585729]; ZNF512 (BioGRID) [PMID 30585729]; ZNF512B (BIND/IntAct/BioGRID) [PMID 15231748]; ZNF638 (BioGRID) [PMID 30585729]; ZNF711 (BioGRID) [PMID 30585729]; ZNF830 (BioGRID) [PMID 30585729]; ZRANB1 (BioGRID) [PMID 35944360]; ZRANB2 (BioGRID) [PMID 30585729].
XRCC6 is in a complex with ADAR (CORUM) [PMID 15723802]; BARD1 (CORUM) [PMID 15782130]; DEAF1 (CORUM) [PMID 22442688]; DHX9 (CORUM) [PMID 15613478, 15723802]; DTNBP1 (CORUM) [PMID 19142223]; EIF2S1 (CORUM) [PMID 9442054]; EIF2S2 (CORUM) [PMID 9442054]; EIF2S3 (CORUM) [PMID 9442054]; H2AX (CORUM) [PMID 15613478]; HDLBP (CORUM) [PMID 15723802]; HEXIM1 (CORUM) [PMID 28712728]; ILF2 (CORUM) [PMID 9442054]; ILF3 (CORUM) [PMID 9442054]; LIG4 (CORUM) [PMID 11809878]; MATR3 (CORUM) [PMID 28712728]; MDC1 (CORUM) [PMID 15377652]; MRE11 (CORUM) [PMID 11809878, 15100233, 15383534]; NAA15 (CORUM) [PMID 12145306]; NBN (CORUM) [PMID 11809878]; NCOA6 (CORUM) [PMID 12519782]; NONO (CORUM) [PMID 28712728]; ORC2 (CORUM) [PMID 15910003]; ORC3 (CORUM) [PMID 15910003]; ORC4 (CORUM) [PMID 15910003]; ORC6 (CORUM) [PMID 15910003].
XRCC6 is in a complex with PARP1 (CORUM) [PMID 12519782, 14734561, 15100233]; PCNA (CORUM) [PMID 11239001]; PRKDC (CORUM) [PMID 1465419, 8422676, 8486698, 9442054, 12519782, 15377652 and 4 more]; PSPC1 (CORUM) [PMID 28712728]; RAD50 (CORUM) [PMID 11809878, 15100233, 15383534]; RBM14 (CORUM) [PMID 28712728]; RPA1 (CORUM) [PMID 15856006]; RPA2 (CORUM) [PMID 15856006]; SFPQ (CORUM) [PMID 28712728]; TERF2 (CORUM) [PMID 10984620, 15100233, 15383534]; TERF2IP (CORUM) [PMID 15100233, 15383534]; TINF2 (CORUM) [PMID 15383534]; TP53 (CORUM) [PMID 15782130]; TP53BP1 (CORUM) [PMID 15856006]; WRN (CORUM) [PMID 10783163, 14734561]; XRCC4 (CORUM) [PMID 11809878]; XRCC5 (IntAct/CORUM) [PMID 1465419, 8422676, 8486698, 9442054, 10783163, 10984620 and 18 more]; YY1 (CORUM) [PMID 15367688].